GO term: regulation of branching involved in salivary gland morphogenesis by epithelial-mesenchymal signaling
Species: Homo sapiens
Database: Gene Ontology annotations
Description: Any process that modulates the rate, frequency, or extent of salivary gland branching as a result of the transfer of information from the epithelial cells to the mesenchymal cells of the salivary gland.
Identifier: GO:0060683
Synonyms: regulation of branching involved in salivary gland morphogenesis by epithelial-mesenchymal signalling
Parent terms: is a epithelial-mesenchymal cell signaling; is a regulation of branching involved in salivary gland morphogenesis
Aspect: biological process
Evidence codes: ISS sequence or structural similarity

Genes annotated directly (1):
- PDGFA (platelet derived growth factor subunit A): involved in, ISS
